Organism: Bos taurus
Source: Gene Ontology annotations
Aspect: cellular component
Evidence codes: IBA biological aspect of ancestor; IEA electronic annotation

Genes annotated directly (1):
- SHISA8 (shisa family member 8): is active in, IBA

Genes annotated directly: located in, IEA (9):
- ATP6AP2 (ATPase H+ transporting accessory protein 2)
- CLCN2 (chloride voltage-gated channel 2)
- DAGLA (diacylglycerol lipase alpha)
- F1MHU6
- GPER1 (G protein-coupled estrogen receptor 1)
- GRIA1 (glutamate ionotropic receptor AMPA type subunit 1)
- ICAM5 (intercellular adhesion molecule 5)
- SHISA9 (shisa family member 9)
- TRPV1 (transient receptor potential cation channel subfamily V member 1)

GO term: dendritic spine membrane
The portion of the plasma membrane surrounding a dendritic spine.
Identifier: GO:0032591
Parent terms: is a neuron projection membrane; is a synaptic membrane; part of dendrite membrane; part of dendritic spine
